Gene-disease associations from all sources, text mining included, DisGeNET
Organism: Homo sapiens

Gastrointestinal stromal tumor of small intestine: KIT, MTOR, GJA1, SOAT1
Gastrointestinal stromal tumor, benign: MIRLET7C, MIR34C, MIR4683
Gastrointestinal system--Diseases: BTBD8
Gastrointestinal telangiectasia: ACVRL1, ENG
Gastrointestinal tract adenoma: TFF3, TP53
Gastrointestinal vascular malformation: HIF1A, ANGPT2, EPAS1, NOTCH1, DLL4
Gastrointestinal wall thickening: ALB, HSPA6
Gastrojejunal tube feeding in infancy: TXN2
Gastrooesophageal heterotopia: ERBB2
Gastrosplenic fistula: SMUG1
Gatad2b associated neurodevelopmental disorder: GATAD2B, CHD3, CHD4
Gaucher Disease, Type Iiic: GBA
Gaucher-like disease: GBA
Gaze Palsy, Familial Horizontal, with Progressive Scoliosis: ROBO3, DCC, HOXA1
Gaze palsy: MAPT, SNCA, ATP13A2
Gegenhalten: CYP2D6, GCH1, NPY, NTS, PDE8B
Gelatinous droplike corneal dystrophy: TACSTD2
Gender disorders: COMT
Gender-Based Violence: IL6
Gene genetic abnormality: MALT1
Genee-Wiedemann syndrome: DHODH
General discomfort: ALDH2
General disorders and administration site conditions: UBXN11
Generalized Epilepsy With Febrile Seizures Plus, 7: SCN9A, SCN1A-AS1
Generalized Epilepsy and Paroxysmal Dyskinesia: KCNMA1, KCNMA1-AS1
Generalized Headache: CSF3, GNRH1, IFNA2, IL6, OXT
Generalized Nonconvulsive Seizure Disorder: CACNB4, CHRNA7, SCN1A, JRK
Generalized Spasms: GCG, OXT
Generalized abnormality of skin: COL17A1, STAT3, GLMN
Generalized anhidrosis: ITPR2
Generalized arterial calcification: ENPP1
Generalized arterial tortuosity: TGFBR1, TGFBR2, EFEMP2, SLC2A10
Generalized bone demineralization: CHST3, ANTXR2
Generalized bronze hyperpigmentation: CYP11A1
Generalized distal tubular acidosis: FN1
Generalized dystrophic epidermolysis bullosa: COL7A1
Generalized hypotonia due to defect at the neuromuscular junction: CHAT, CHRNE
Generalized hypotrichosis: SOX18
Generalized ichthyosis: PHGDH
Generalized microdontia: LAMB3
